# BIOCARTA_CPSF_PATHWAY

Organism: Homo sapiens
Source: MSigDB 2026.2.Hs, BioCarta pathways

Polyadenylation of mRNA

Members (10):
CPSF4, CSTF2, BCL2L2-PABPN1, PAPOLA, CPSF3, CPSF1, CSTF1, CSTF3, PABPN1, CPSF2
